Organism: Homo sapiens
Source: Harmonizome dataset DisGeNET Gene-Disease Associations
Set type: disease
Association: gene-disease associations curated from genetic association studies
Measurement: genetic association by data aggregation from genome-wide association and other genetic association studies

Genes (221):
AARS1, AARS2, ABCB1, ABCB6, ACHE, ACTL6B, ADAM22, ADRA1D, ADSL, AFG2A, AIMP2, ALDH7A1, ALG13, ALG9, AP2M1, AP3B2, ARFGEF1, ARHGEF9, ARV1, ARX, ATP1A3, ATP6V1A, ATP7B, B3GNT2, BCL11A,
BOLA3, BRAT1, BSCL2, C17orf100, CACNA1A, CACNA1B, CACNA1C, CACNA1E, CACNA1G, CACNA2D2, CAD, CARS2, CDK2AP1, CDKL5, CELSR3, CHD2, CIZ1, CNNM2, CNPY3, CNTNAP2, COL4A1, COQ8A, CPLX1, CSNK1E, CUX2,
CYFIP2, CYP2C19, DENND5A, DHDDS, DNM1, DNM1L, DOCK6, DOCK7, DPM2, E2F1, EEF1A2, EPHA5, EPRS1, FARS2, FCSK, FGF12, FLNA, FMR1, FOLR1, FOXG1, FOXM1, FRRS1L, GABBR2, GABPA, GABRA1,
GABRA2, GABRB1, GABRB2, GABRB3, GABRD, GABRG2, GAPDH, GLS, GNAO1, GNB5, GOT2, GPHN, GPR55, GRIN1, GRIN2A, GRIN2B, GRIN2D, GUF1, HCN1, HDAC4, HNRNPU, IGF1, IQSEC2, IRF2BPL, ITPA,
KCNA1, KCNA2, KCNB1, KCNC1, KCNQ2, KCNQ3, KCNQ5, KCNT1, KCNT2, KCTD3, LOC101060233, MADD, MAGI2, MAPK10, MBD5, MDH2, MECP2, MEF2C, MFF, MT-ND1, MTOR, MTRFR, NAPB, NECAP1, NEDD4L,
NEUROD2, NFE2L2, NRXN1, NTRK2, NUFIP2, NUP214, NUS1, OPN1MW, OPN1MW2, PACS2, PARS2, PCDH19, PHACTR1, PHGDH, PIGA, PIGO, PIGP, PIGS, PLAA, PLCB1, PNKP, PNPO, POLG, POMC, PPP3CA,
PRICKLE1, PRRT2, PTPN23, PVALB, QARS1, QTGAL, RARS1, RARS2, RETREG1, RHOBTB2, RNF13, ROGDI, RPS19, RYR3, SCN1A, SCN1B, SCN2A, SCN2B, SCN3A, SCN7A, SCN8A, SCN9A, SIK1, SLC12A2, SLC12A5,
SLC13A2, SLC13A5, SLC1A2, SLC1A4, SLC25A10, SLC25A12, SLC25A22, SLC2A1, SLC35A2, SLC35A3, SLC6A1, SLC9A6, SMC1A, SNX27, SOX5, SPTAN1, SST, ST3GAL3, STXBP1, SYNGAP1, SYNJ1, SZT2, TBC1D24, TBC1D7, THOC2,
TLR1, TPTEP2-CSNK1E, TRAK1, TRIM8, TRIT1, TSPYL4, TWNK, UBA5, UGDH, UGP2, USP19, USP6, USP9X, VARS1, VARS2, VIP, WASF1, WDR45, WWOX, YWHAG, ZNF292

Gene list: Epileptic Encephalopathy
Link: https://www.disgenet.org/browser/0/1/0/C0543888
